Organism: Rattus norvegicus
Source: PathWhiz, Enrichment Map gene sets
Note: members projected from human orthologs

Genes (13):
Aldh3a1 Mif Fah Dct Tyr Dbh Hgd Maoa Ddc Got1 Comt Haao Aoc1

Pathway: Tyrosinemia, Transient, of the Newborn
Identifier: PW000470
